Organism: Canis lupus familiaris
Source: Gene Ontology annotations
Aspect: cellular component
Evidence codes: IBA biological aspect of ancestor; IEA electronic annotation

Genes annotated directly (1):
- RBP3 (retinol binding protein 3): is active in, IBA | located in, IEA

GO term: cone matrix sheath
A biochemically and structurally distinct domain of the retinal interphotoreceptor matrix that is specifically associated with cone photoreceptor cell inner and outer segments.
Identifier: GO:0090658
Parent terms: is a cellular anatomical structure; part of interphotoreceptor matrix
